Organism: Homo sapiens
Source: miEAA, miRWalk GO mature

microRNAs (2):
- hsa-miR-484
- hsa-miR-181b-5p

microRNA set: GO0004970 ionotropic glutamate receptor activity
